GO term: posterior lateral line neuromast hair cell development
Species: Rattus norvegicus
Database: Gene Ontology annotations
Description: The process whose specific outcome is the progression of a posterior lateral line neuromast hair cell over time, from its formation to the mature structure. A neuromast hair cell is a hair cell that acts as a sensory receptor of the neuromast; it is morphologically polarized as a result of the relative position of the single kinocilium and the clusters of stereocilia on its apical surface. Cell development does not include the steps involved in committing a cell to a specific fate.
Identifier: GO:0035677
Parent terms: is a neuromast hair cell development; part of posterior lateral line neuromast hair cell differentiation
Aspect: biological process
Evidence codes: IBA biological aspect of ancestor; IEA electronic annotation; ISO sequence orthology

Genes annotated directly (1):
- Tmem132e (transmembrane protein 132E): involved in, IBA; IEA; ISO
